microRNA set: double-strand break repair via classical nonhomologous end joining (GO:0097680)
Species: Mus musculus
Database: miEAA, GO Annotations indirect mature

microRNAs (39):
- mmu-let-7b-5p
- mmu-miR-10a-5p
- mmu-miR-10b-5p
- mmu-miR-1195
- mmu-miR-1199-5p
- mmu-miR-124-3p
- mmu-miR-125a-5p
- mmu-miR-129-5p
- mmu-miR-136-5p
- mmu-miR-1946a
- mmu-miR-1955-5p
- mmu-miR-19b-3p
- mmu-miR-20a-5p
- mmu-miR-223-3p
- mmu-miR-26a-5p
- mmu-miR-298-5p
- mmu-miR-3065-5p
- mmu-miR-3082-5p
- mmu-miR-3089-5p
- mmu-miR-3110-5p
- mmu-miR-328-3p
- mmu-miR-329-3p
- mmu-miR-339-5p
- mmu-miR-342-3p
- mmu-miR-346-5p
- mmu-miR-351-5p
- mmu-miR-362-3p
- mmu-miR-377-3p
- mmu-miR-378a-3p
- mmu-miR-425-5p
- mmu-miR-466q
- mmu-miR-5125
- mmu-miR-546
- mmu-miR-665-3p
- mmu-miR-686
- mmu-miR-706
- mmu-miR-709
- mmu-miR-804
- mmu-miR-876-5p
